GO term: one-carbon compound transport
Species: Mus musculus
Database: Gene Ontology annotations
Description: The directed movement of one-carbon compounds into, out of or within a cell, or between cells, by means of some agent such as a transporter or pore.
Identifier: GO:0019755
Synonyms: one carbon compound transport
Parent terms: is a transport
Child terms with annotated genes: carbon dioxide transport (17); urea transport (10); methylammonium transport (2)
Aspect: biological process
Evidence codes: IEA electronic annotation

Genes annotated directly (1):
- Aqp8 (aquaporin 8): involved in, IEA

Further genes annotated to more specific terms (26):
Ca12, Ca4, Aqp6, Aqp7, Aqp4, Hba-x, Ca2, Aqp3, Rhcg, Aqp5, Slc14a1, Slc14a2, Rhag, Aqp9, Aqp1, Hbb-b2, Hbb-b1, Hbb-y, Rhbg, Upk3a, Ca14, Hbb-bh1, Slc12a1, Pou3f3, Hba-a1,
Umod
